Curated Gene Ontology annotations of one organism
Evidence codes: IPI physical interaction

identical protein binding (molecular function, GO:0042802)
- I3NI56 (Acanthaporin domain-containing protein): enables, IPI with UniProtKB:I3NI56 PMID:23143413

Organism: Acanthamoeba culbertsoni
